Disease: psoriasis 7
Species: Rattus norvegicus
Database: Alliance of Genome Resources disease annotations
Description: A psoriasis that has material basis in variation in a region on chromosome 1p that includes IL23R.
Identifier: DOID:0111279
Synonyms: PSORS7
Parent terms: is a psoriasis
Evidence codes: IEA electronic annotation

Associated genes (1):
- Il23r (interleukin 23 receptor): implicated via orthology, IEA based on IL23R (Hsa)
